PMC3702285-cddis2013211x6.pdf-73-ZNF409 ZFHX2
Homo sapiens, Enrichr library Rummagene transcription factors

Study: PMC3702285
Set type: gene sets mined from supplementary tables of open-access papers
Resource: https://rummagene.com/

Genes (57):
TNC FAM107A KRTAP5-10 KRT8 FBXW9 LRRC75A DEPDC1 TNXA UNK STOML2 SMAD1 PRDM8 CLCF1 H3C14 MKS1 ADAR H3-3A DVL3 KRTAP5-4 BBC3 TTC21A SERPINB6 TXN2 H3C15 BANF1
H3C13 LENG1 CIC MCRS1 KRTAP5-2 BAALC AARS2 METTL1 NCKAP5 MAST2 MAZ NFX1 LARGE1 KRTAP5-8 RHBDL2 BRD1 H3-5 FAM120A KRTAP5-7 PTGER2 DPYSL3 DMKN TNXB FOXE3 MCM3AP
INTS4 PIEZO2 OR1N2 ALKBH2 TLE3 SLC39A14 LIG3
